spinal muscular atrophy with progressive myoclonic epilepsy
Rattus norvegicus, Alliance of Genome Resources disease annotations

A motor neuron disease characterized by severe and progressive myoclonic epilepsy and lower-motor-neuron disease that has material basis in homozygous or compound heterozygous mutation in the ASAH1 gene on chromosome 8p22.

Identifier: DOID:0111527
Synonyms: hereditary myoclonus and progressive distal muscular atrophy; hereditary myoclonus-progressive distal muscular atrophy syndrome; hereditary myoclonus with progressive distal muscular atrophy; Jankovic Rivera syndrome; SMA-PME; SMAPME
Parent terms: is a autosomal recessive disease; is a childhood spinal muscular atrophy; is a distal myopathy; is a progressive myoclonus epilepsy
Evidence codes: IEA electronic annotation

Associated genes (1):
- Asah1 (N-acylsphingosine amidohydrolase 1): implicated via orthology, IEA based on ASAH1 (Hsa), Asah1 (Mmu)
